mesothoracic pleurum
Drosophila melanogaster, Alliance of Genome Resources curated wild-type expression

Any pleurum (FBbt:00004553) that is part of some mesothoracic segment (FBbt:00000018).

Identifier: FBbt:00004591
Parent terms: is a pleurum; part of adult ventral external mesothorax
Child terms with annotated genes: pleural wing process (2); mesothoracic episternum (3); mesothoracic phragma (2)

Genes expressed here (4):
- ara (araucan): (third instar larval stage, RNA in situ) PMID:8620542
- hth (homothorax): (third instar larval stage, in situ reporter) PMID:9450936; (third instar larval stage, immunohistochemistry) PMID:9450936; 1 more
- ds (dachsous): (third instar larval stage, in situ reporter) PMID:7601355
- caup (caupolican): (third instar larval stage, RNA in situ) PMID:8620542

Further genes annotated to more specific terms (6):
ac, Mcr, Psn, sd, Ten-m, Tep4
